Organism: Xenopus tropicalis
Source: Alliance of Genome Resources disease annotations
Evidence codes: IEA electronic annotation

Associated genes (1):
- rpl27 (ribosomal protein L27): implicated via orthology, IEA based on RPL27 (Hsa)

Disease: Diamond-Blackfan anemia 16
A Diamond-Blackfan anemia that has material basis in heterozygous mutation in the RPL27 gene on chromosome 17q21.31.
Identifier: DOID:0111893
Synonyms: DBA16; RPL27-RELATED CONDITION; RPL27-related Diamond-Blackfan anemia
Parent terms: is a autosomal dominant disease; is a Diamond-Blackfan anemia
